Organism: Homo sapiens
Source: Harmonizome dataset GO Biological Process Annotations 2023
Set type: biological process
Association: gene-biological process associations from curated gene annotations
Measurement: association by literature curation

Genes (18):
ATP7A, EFEMP2, ELN, EMILIN1, FBLN5, GAS6, GPM6B, HAS1, HAS2, HAS3, MFAP4, MLF2, MYH11, PXDN, QSOX1, RAMP2, TGFB1, TNXB

Gene list: extracellular matrix assembly
The aggregation, arrangement and bonding together of the extracellular matrix. (Gene Ontology, GO_0085029)
Link: http://amigo.geneontology.org/amigo/term/GO_0085029
